Merluccius bilinearis: curated Gene Ontology annotations
Source: UniProt-GOA
Evidence codes: ISS sequence or structural similarity

cytoplasm (cellular component, GO:0005737)
- nme2 (Nucleoside diphosphate kinase B): located in, ISS

nucleus (cellular component, GO:0005634)
- nme2: located in, ISS

nucleoside triphosphate biosynthetic process (biological process, GO:0009142)
- nme2: involved in, ISS

kinase activity (molecular function, GO:0016301)
- nme2: enables, ISS (has input L-threonine residue; has output O-phosphonato-L-threonine(2-) residue; has input L-serine residue; has output O-phospho-L-serine(2-) residue)

nucleoside diphosphate kinase activity (molecular function, GO:0004550)
- nme2: enables, ISS; enables, ISS (has input dTDP(3-); has output dTTP(4-))

protein histidine kinase activity (molecular function, GO:0004673)
- nme2: enables, ISS
